Organism: Homo sapiens
Source: Enrichr library Orphanet Augmented 2021
Set type: genes associated with a disease
Resource: http://www.orphadata.org/

Genes (101):
AC092881, AFG2A, ALMS1, ANKRD26, ANKRD36, ANKRD36C, AQR, ARID2, ASH1L, ATAD2B, ATRX, BDP1, BIRC6, BRWD1, CASP8AP2, CCDC171, CENPC, CEP192, CEP295, CEP350, CEP97, CHD9, DMXL1, ERCC6L2, FANCM,
FRYL, GDAP2, GPATCH2L, HACE1, HELZ, KDM5A, KIAA0586, KLHL11, LCOR, LCORL, MED13, MGA, MKLN1, MPHOSPH9, MYO9A, N4BP2, NIPBL, NPAT, PARGP1, PCM1, PDS5B, PHF3, PHIP, PIKFYVE, POLK,
POMK, PPIP5K2, PPP1R12A, PUS7L, RALGAPA1, RANBP2, RAPGEF6, RC3H2, REV3L, RIF1, RLIM, RO60, SBNO1, SCAF8, SENP6, SETX, SHPRH, SLF2, SMC5, SMG1P1, SMG1P3, TAOK1, TAS2R30, TASOR, TBC1D32,
TRIP11, TRPM7, TTC21B, UBR1, USP34, USP37, USP45, VPS13B, VPS13C, ZBED6, ZBTB11, ZNF124, ZNF148, ZNF236, ZNF292, ZNF407, ZNF451, ZNF460, ZNF484, ZNF573, ZNF638, ZNF644, ZNF782, ZNF805, ZNF81,
ZZZ3

Set: Pancytopenia-developmental delay syndrome ORPHA:401764
